# scleroderma, systemic

Organism: Homo sapiens
Source: Harmonizome dataset GAD Gene-Disease Associations
Set type: disease
Association: gene-disease associations curated from genetic association studies
Measurement: genetic association by data aggregation from genome-wide association and other genetic association studies

Genes (29):
IL2, IL10, HLA-DRB1, IRF5, IL23R, ESR1, HLA-DQA1, HTR2A, COL15A1, GRB10, TNPO3, HLA-DRA, PTPN22, NOTCH4, SOX5, HLA-DPA1, ESR2, IFNG, BANK1, CCL2, IL1R1, HLA-DQB1, CD247, CCN2, IL6,
FBN1, STAT4, FAS, HLA-DPB1
